IL-1 receptor-like 2 (IL1RL2)
Therapeutic Target Database, successful target

Gene: IL1RL2
Synonyms: Interleukin-1 receptor-related protein 2; Interleukin-1 receptor-like 2; IL1RRP2; IL1R-rp2; IL-36R; IL-36 receptor; IL-1Rrp2
Class: Cytokine receptor
Function: After binding to interleukin-36 associates with the coreceptor IL1RAP to form the interleukin-36 receptor complex which mediates interleukin-36-dependent activation of NF-kappa-B, MAPK and other pathways. The IL-36 signaling system is thought to be present in epithelial barriers and to take part in local inflammatory response; it is similar to the IL-1 system. Seems to be involved in skin inflammatory response by induction of the IL-23/IL-17/IL-22 pathway. Receptor for interleukin-36 (IL36A, IL36B and IL36G).

Drugs by highest clinical status
Approved: Spesolimab (antagonist)
Phase 3: Nemvaleukin alfa; Imsidolimab
